Kinase: LMTK3 (lemur tail kinase 3)
Species: Homo sapiens
Database: KEA3, GTEx.coexp library
Content: genes co-expressed with the kinase across GTEx samples

Co-expressed genes (300):
FXYD7, KCNIP4, BEX1, CSMD2, BRINP1, FAIM2, JPH3, ADGRB2, B4GAT1, RAB40B, APBA2, HCN2, NRSN1, CDK5R2, RIMS4, SLC6A1, PIANP, NSF, KIAA0319, AGAP3, GNAO1, CEP15, CLIP3, SYT11, GRIN2B,
CRMP1, GRIA2, TMEM240, KIF3C, CORO2B, PPP2R2C, KCNIP1, EFR3B, C1QTNF4, AGAP2, STMN3, C2CD2L, DPF1, PPP3CA, TCEAL2, CDK5, NCDN, PRRT1, FBXO2, LINC01284, CACNG4, DCLK2, CDIP1, KIRREL3, CSRNP3,
DCTN1-AS1, BRSK1, HAR1B, CHRM1, EPB41L1, TMEM179, RPRML, TNK2, PPFIA2, LRRTM2, TMEM132A, CHRNB2, SV2A, FAM171B, ADGRB1, ACTL6B, SEMA6B, BAIAP2-DT, PRKAR1B, NSG2, LINC02389, SLC22A17, RAB6B, ANKS1B, NIM1K,
PGBD5, TMEM271, BTBD9, NRG3, AJAP1, EHMT2, MLF2, MAPT, CCDC106, MAP7D2, FBXL16, CTNNA2, TCEAL5, SCG3, CHST10, CADM2, IQSEC2, CIT, PPP2R2B, BEX4, LRRC7, LRRTM1, FRRS1L, PRRT3, SNX32,
REEP2, C2orf80, LINC01122, RAB3A, LANCL2, ATP6V0E2, SMIM45, PPP3R1, VAMP2, CPNE6, EFNB3, GDAP1, CAMKK1, MGAT5B, CYP46A1, LGI1, KCNQ2, HSD11B1L, NCAN, MIR9-2HG, SHISA7, FBLL1, PLPPR3, FBXO41, CPT1C,
SLC25A23, CACNG3, HPCAL4, PPP1R9B, BEX2, PPP1R16B, PRKCG, GNG3, SNN, GABRB3, KCNK4, SYT5, DEAF1, PREPL, MAGEE1, RUNDC3A, GRM3, APBA1, TERF2IP, ABHD8, DNAJC5, SEZ6, TSPAN7, GABBR1, THRA,
ITPKA, TTBK1, SEPTIN5, GPR158-AS1, SYN1, GRIA3, NCS1, MAPK10, CTXN1, SERP2, VSTM2B, APC2, DLGAP2, ASTN1, MAPK8IP2, TSPYL4, CTNND2, TMEM59L, SYT3, PNMA8A, CAMKV, SNTG1, PTPRN2, PACSIN1, KBTBD11,
CPE, PSD, DLL3, CSMD3, GAD1, B4GALNT4, GRIK4, ZDHHC22, CSMD1, MAP6, SNPH, SULT4A1, NOL4, MAP1A, CALM3, ASPNAT, PALM, CACNG7, PHYHIP, SORCS3, TAGLN3, CRACDL, CACNA1B, IDS, CPLX1,
KIF1A, NAT14, CASKIN1, MYT1L, SYNGR3, NECAB2, NYAP1, MIR124-2HG, CNNM1, SEPTIN3, LSAMP, ARHGEF4, CTXN2, SH2D5, ST8SIA3, CDK5R1, LRRC4B, MEGF8, CAMK2B, KCNQ3, CAMK1G, CA11, CELF3, ACSL6, SCN2B,
WNT10B, YJEFN3, ACTR3B, GRIN1, PDZD4, DLG2, FAM234B, ARNT2, TPPP, LRRTM3, ARHGEF9, ARF3, ATP9A, JAKMIP1, BEX5, JPH4, KCNJ9, RNF208, ABI2, DCX, CSPG5, KCNF1, DLG4, ICAM5, SLC1A2,
NOVA2, CEND1, USP11, SCN3A, RIPPLY2, FKBP1B, DLGAP3, GABRA2, FBXO44, MORN4, CALM1, SLC35F3, ELFN2, ATCAY, SVOP, GDI1, ANKRD34C-AS1, KNDC1, ADGRB3, NRSN2, MAPRE3, PRMT8, RAPGEF4-AS1, CACNA1E, SCAMP5,
ATP2B3, RNFT2, CHST1, RALYL, FAM171A2, CGREF1, STK32C, NLGN3, RGS7, ATP6V0A1, FSD1, GDAP1L1, MAP3K10, CELF4, ASIC1, KCNH3, FOXG1, CELF5, ADD2, ASPHD1, LRTM2, PLPPR5, HRH3, MMP17, DENND6B
